Bone Destruction
Homo sapiens, Harmonizome dataset DisGeNET Gene-Disease Associations

Link: https://www.disgenet.org/browser/0/1/0/C0238790
Set type: disease
Association: gene-disease associations curated from genetic association studies
Measurement: genetic association by data aggregation from genome-wide association and other genetic association studies

Genes (218):
SCO2 OAS3 IL11 DCXR CDKN2D B2M IL37 SYK ASH1L DECR1 TGFBR1 IL3 AHSA1 GRAP2 BMPR1A IL20 IL1A F9 FAT1 NRSN1 MMP7 CRP SIRT6 SOCS3 SH3BP2
CNR2 IL1B NAMPT BDNF CCN1 CREBRF TNFRSF11A P2RX7 TRAF6 TWIST1 MAPK8 AIMP2 NLRP12 HMOX1 ATL3 CD9 PTPA IL17B TPPP HLA-DRB1 ASCC2 AHR TLR7 TPX2 CSF1
NRP1 MYDGF IL7 MET DEF6 CRMP1 MYOM2 CHI3L1 VEGFA RORA MST1R KIF22 DAPK2 TNFSF11 IL38 TIMP1 UTRN GSK3B ADAM8 MAPK1 CXCL10 CDKN2A ANGPTL4 CCL21 CXCL12
LRP6 RUNX3 OBP2A IFNG SOST ADAM17 ASF1A PMEPA1 TLR4 CCR7 CALCA IKBKG MIP CCL3 PTEN G3BP1 NCOA5 BACH1 CSK NFE2L2 PPARGC1B ITGB3 EPHB2 IL10 EEIG1
BMP6 SEMA4D HDAC1 CTSK GDE1 DGKZ ICOS CCL2 RPS19 REG1A ESR1 IL17A CTLA4 LOX MMP3 MAP3K7 CUX1 IL33 PLG HDAC9 PPIA MAPK11 TLR2 DKK1 TNFRSF11B
LGMN CSF1R MAPK3 NR2C2 PECAM1 KLHL27 CHP1 FN1 ADK CLEC7A GABPA CD46 NFATC1 BTK NTN1 SPP1 RET FCGR3A CRK SART3 TNFSF14 DNAJB7 GPI PTN MAPK14
IL27 PLD1 PRDX2 CXCL8 STAT3 RUNX2 ICOSLG HBZ HPSE ABCC5 RAF1 TMED2 TNF HMGB1 CXCR4 MMP13 CALD1 PMEL SEMA3A IL22 LRP5 S100A4 RNF19A IL17D TRAF3
IKBKB KDM4B HCK FOXP3 NFKB2 NDRG2 HGF ZBTB7A MT-CO2 DENR LOC102723996 TYMP CXCR1 PTHLH GFI1 MMP14 IL4 WIF1 IL21 IL6 SMUG1 SDC1 GLI2 TRIM44 IL23A
HIF1A CD80 TGFB1 PRL PLK1 NOD1 CCL19 TREM2 PTH EDA POLDIP2 NTRK1 SND1 MMP9 DNM1L TLR3 COMMD1 BSG
